Organism: Xenopus tropicalis
Source: Alliance of Genome Resources disease annotations
Evidence codes: IEA electronic annotation

Associated genes (1):
- clpb (ClpB family mitochondrial disaggregase): implicated via orthology, IEA based on CLPB (Hsa)

Disease: 3-methylglutaconic aciduria type 7b
A 3-methylglutaconic aciduria that has material basis in homozygous or compound heterozygous loss-of-function mutations in the CLPB gene on chromosome 11q13.4.
Identifier: DOID:0081134
Synonyms: 3-methylglutaconic aciduria, type VIIB; 3-methylglutaconic aciduria, type VIIB, autosomal recessive; 3-methylglutaconic aciduria with cataracts, neurologic involvement and neutropenia; MEGCANN; MGCA7B
Parent terms: is a autosomal recessive disease; is a 3-methylglutaconic aciduria type 7
